# colorectal cancer cell

Organism: Homo sapiens
Source: Enrichr library Tissue Protein Expression from ProteomicsDB
Set type: proteins with high abundance in a cell line or tissue by mass spectrometry
Resource: https://www.proteomicsdb.org/

Genes (301):
PRR15L, NOX1, CHRM3, KCNH2, PROKR2, PTPN3, ATP7B, PWWP2B, MCCD1, ATXN7, ZNF536, TMEM44, CLDN15, EEIG2, FBXO46, SPATA6L, ENTREP3, SIPA1L2, TLE2, TRAIP, FLYWCH1, INSL5, TSHZ2, RNF111, HEYL,
DOC2A, DACT3, VN1R1, SNCAIP, KLF4, SLC12A8, VWCE, MALAT1, ZNF449, RC3H1, FAM193B, OSGIN2, ZBTB2, CEP128, RAB1C, ZNF33A, CEP192, ACP4, GIPR, ZNF831, DOK7, DBF4, GPR34, ZNF852, HASPIN,
ZNF576, ZNF73P, PDE4B, TULP3, S1PR3, BCL7B, ST13P5, SPRED2, TRAK2, FBXL19, FAM178B, SEMA4G, FIBIN, DCAF15, FGF11, TRIM8, SLA, WBP1L, CREB3L1, AGAP11, C16orf54, MCM9, ACOT6, CILK1, NCR3LG1,
REG1B, PCNX1, TICAM2, LNP1, IL4R, C3orf70, AJM1, PATL2, OR10J6P, TBC1D19, OVOL1, FZD3, LMBRD2, USPL1, KIAA0232, TBXA2R, TRPS1, TMEM248, DEAF1, NEURL1B, AMBRA1, ZNF644, TIGIT, ZNF260, SREK1IP1,
ANKRD34A, ZNF692, NPHP4, CDK20, C2CD4C, LINGO1, ETV4, DNALI1, SLITRK6, KRTAP13-4, KCNK5, SLC46A3, SGMS2, LRIG1, PLEKHG6, DYNC2I2, BCL6, E2F7, DIXDC1, PABPC1L2A, TAB3, ASCL2, ZNF746, VIPR2, CYP2W1,
AMMECR1, TMC5, FAM199X, SLC61A1, TMEM102, LTB4R, ENDOV, PRR5L, GARIN1B, PRRG4, ANKRD12, JOSD1, ZBTB5, KCNK6, ZSCAN12, CMTM8, IKZF2, MARVELD2, SLC19A2, TATDN2, ATP13A2, MUM1, ZNF710, SYBU, TIGD5,
ZNF160, TAF9B, TRIB1, CEBPE, RNF19A, PRR15, SPATA2L, FBXL2, ZCCHC18, SH3RF2, WNT11, SACK1F, HAP1, MLLT6, RUBCN, IL10RB, CSF2RB, STIL, HOXA11, PLEKHG4, HABP4, FZR1, CLDN12, CAMK1G, UNKL,
ZNF605, SGK2, SNRNP35, POLR1H, ATXN7L1, RAD51B, ELF4, PTPRN2, CLDN2, KLHL17, LRFN4, ZFP42, LINC01548, KCNQ5, ZFP90, SP140, PCDHB4, FAM78B, OSCP1, SLC60A1, ANKRA2, PDZRN3, TP53I13, ARHGEF18, TYW1B,
ZBTB8B, FOXF1, CYSLTR1, ATG16L2, SP6, TMEM26, P2RY2, ASAH2, ALPG, ZBTB4, ANKS3, PGLYRP3, MSANTD3, BMP2, FBXO32, FAAP20, PPARGC1B, ELK3, TTLL8, GPR37L1, SUPT3H, SLC35B3, HPS4, GFOD1, CDK8,
ZNF431, L3MBTL1, OR10D3, CLK4, PPP1R3E, GMCL1, ZNF570, MNMIP1, ZHX1, TMTC1, LRATD1, PTPDC1, DKK4, OFCC1, LRRC3B, NUS1, KATNIP, ZNF446, SOWAHB, SLC25A38, ZNF142, KLF2, LPAR2, KLK9, SPRED1,
NCOA3, FANCF, TMEM139, SYTL5, ZC3H3, RALGPS1, RBM24, STYXL1, TMEM175, DMRT3, TRAF7, PRKY, PDE4A, CLCN2, DRC2, RETREG1, SECISBP2L, BCL2L2, SEMA6B, NKD2, HIVEP3, IL1RAPL1, SH3RF3, GPR18, EIF2AK3,
DOK6, CRISPLD1, HIC1, BAHCC1, EEPD1, RNF39, MMP20, FOXA2, POLD4, C1orf53, ZBTB37, NOXO1, MFAP3, BCAR3, ZNF267, MBD5, C14orf93, ZBTB41, CCDC85A, MOSMO, MN1, DCLRE1C, TGIF1, RRN3, INAVA,
TMEM233
